# MP_EMBRYONIC_LETHALITY_PRIOR_TO_TOOTH_BUD_STAGE_COMPLETE_PENETRANCE

Organism: Mus musculus
Source: MSigDB 2026.2.Mm, Mammalian Phenotype Ontology

death of all organisms prior to the appearance of tooth buds (Mus: E12-E12.5)

Members (763):
Heatr5b, Hnrnpc, Csnk2b, Rpain, Atxn10, Setdb1, Supt4a, Ppp2ca, Cdk11b, Rac1, Eif6, Polr3g, Hmcn1, Cttn, Slc2a3, Hk2, Pnn, Atp5f1d, Nup133, Lrpprc, Ptpn11, Kmt5a, Zfp24, Ago2, Rnpc3,
Sf3b4, Srfbp1, Tgs1, Fbl, Acaca, Dmbt1, Tshz2, Mbtps1, Chd4, Hnrnpl, Cdc45, Ddx47, Max, Dpagt1, Tbcb, Rpa1, Srrt, Glrx3, Rad51, T, Wdr24, Mab21l2, Nckap1, Snrnp200, Polr2j,
Dnajc2, Cdin1, Tenm4, Sec31a, Gjb3, Taf1d, E4f1, Tpi1, Ap2s1, Parg, Fh1, Brk1, Smad4, Skic2, Cul3, Trmu, Bysl, Prickle1, Rae1, Fkrp, Cript, Tyr, Eomes, Tubg1, Pcbp1,
Ipo7, Pes1, Orc6, Pop5, Aurka, Vps39, Suds3, Atad3a, Nrbp1, Bub1b, Hsp90b1, Mnat1, Chek1, Ppm1b, Mov10, Ash2l, Prim1, Ramac, Fgfr1, Mtbp, Cdc25a, Ppp4c, Chka, Prpf19, 4933427D14Rik,
Fignl1, Smarca4, Flcn, Xrcc1, Med28, Rnf20, Ube2n, Tead4, Ddx21, Pou2f1, Sin3a, Dhx29, Ets2, Dgcr8, Dis3l, Zfp830, Hbs1l, Nusap1, Traip, Smarca5, Usp17lc, Ipo9, Abce1, Vmp1, Mrpl3,
Ddx24, Kmt2a, Pfkfb3, Sec61g, Dtl, Clptm1, Rad54l2, Cmtr1, Bmpr2, Ext1, Psmd4, Ppp1r12a, Cdc37, Hnf1b, Sec24d, Cul1, Nepro, Gucy1b1, Cog1, Mrps22, Tsg101, Wdr73, Tmed10, Nup214, Capn5,
Haus4, Ccdc59, Nsl1, Strn3, Lama1, Elf5, Lsm2, Noc4l, Adnp, Pik3cb, S100a8, Taf12, Rbbp8, Sptssa, Cdk1, Brca1, Wdhd1, Dohh, Rfk, Tbc1d14, Dhx9, Psmc3, Evx1, Vps13d, Rexo2,
Ncapg2, Mrps25, Sec24c, Nasp, Atoh8, Top3a, Dsg2, Dnaaf2, Tbp, Txn1, Wee1, Sbno1, Exosc1, Alas1, Cnot3, Chchd3, Ect2, Sco2, Gli3, Snrnp40, Tln1, Dhx37, Tmx2, Exosc7, Spout1,
Zbtb17, Pgm3, Mrc1, Aasdhppt, Glul, Cdk12, Ints1, Smarcc1, Ruvbl1, Ccdc93, Pi4ka, Utp4, Flii, Dpy30, Adamts9, Dctn6, Stx4a, Nars2, Ddx46, Metap2, Eif4e, Sf1, Grb2, Ap1g1, Poglut1,
Arhgap29, Lamb1, Snapc2, Ttk, Gnpnat1, Dapk3, Btf3, Pibf1, Kif11, Gemin6, Ncdn, Arid1a, Mepce, Usp16, Vcp, Zwint, Sars1, Mybl2, Mbip, Nup62, Sbds, Mad2l1, Ddx3x, Trrap, Dut,
Fbxl5, Uba3, Srsf7, Clpx, Taf5, Mars2, B4gat1, Nmt1, Dad1, Mrpl44, Cdh1, Vav1, Wbp11, Ssb, Prpf4b, Ttc1, U2af2, Zfp281, Eif5b, Cops6, Gtpbp4, Skic3, Dnajc13, Tinf2, Kars1,
Polr1b, Ptk2, Cdc7, Xab2, Dolk, Rint1, Tpk1, Cdca8, Caml, Smarcb1, Pum1, Zfp568, Arf1, Polg2, Frs2, Dnmt1, Cenpa, Rrm1, Ndel1, Cse1l, Eif2s1, Plk1, Fasn, Sox2, Chrd,
Dhx15, Taf8, Cops3, Plrg1, Rbbp4, Lamc1, Dcaf13, Cdk8, Atp6v0a1, Cenpe, Ndufs8, Mtch2, Sf3b1, Zc3h4, Eipr1, Sptb, Tmem41b, Myh9, Taf1c, Cops5, Dld, Ddx20, H2az1, Cherp, Pdcd7,
Arhgap21, Lsm4, Nus1, Actb, Isca1, Gpi1, Pold2, Eif3b, Emg1, Cdc73, Eftud2, Iscu, Pfdn2, Tlx2, Ubtf, Mbd3, Sall4, Birc5, Dbr1, Sass6, Ppp1r10, Actr3, Timm23, Alg5, Bptf,
Dnaja3, Nup93, Polr2b, Fxn, Puf60, Usp7, Gins4, Tbcd, Pdcd10, Obsl1, Lin52, Rab11a, Hand1, Bub1, Ptbp1, Sap130, Tpm3, Ints6, Casc3, Mga, Tkt, Tefm, Kansl3, Srsf2, Taf1a,
Fgf4, Mdm4, Psmc4, Dsc3, Mroh2b, Epb41l5, Racgap1, Usp36, Eno1, Gadd45gip1, Surf4, Matr3, Bap1, Plk4, Slc40a1, Paxip1, Mapk8ip1, Ska2, Polg, Ino80, Mrm3, Zbtb24, Psmd11, Bmpr1a, Rbbp6,
Cdc40, Klf5, Mettl3, Bub3, Tubgcp4, Nr6a1, Fars2, Rybp, Fen1, Trit1, Dmap1, Mmachc, Banf1, Cxxc1, Smarce1, Snrnp70, Phb1, Ykt6, Tpt1, Thoc5, Gm20517, Ahctf1, Nifk, Mapk1, Srsf1,
Anln, Ccnt2, Twnk, Exoc2, Timm22, Stat3, Gins1, Ipo11, Ticrr, Ell, Aars1, Anapc2, Top1, Nodal, Vps41, Pmpcb, Cct7, Sdhaf2, Son, Pphln1, Mrpl41, Ccna2, Rpl38, Pelo, Ltv1,
Wdr25, Sart3, Hdhd2, Ddx59, Gclc, Scfd1, Fastkd5, Pafah1b1, Kpnb1, Atp6v0c, Cdc42, Ext2, Odc1, Pold3, Skil, Unc45b, Bmp5, Stxbp3, Orc1, Fermt2, Plcb3, Znhit3, Uba1, Dhx8, Thoc1,
Ruvbl2, Trmt5, Pot1a, Gfm1, Mdm2, Hsd17b12, Topbp1, Cpap, Dtymk, Ncapd3, Sepsecs, Urod, Serpind1, Lias, Npat, Gpx4, Drap1, Ccnk, Upf1, Gemin2, Pold1, Dnajc17, Timeless, Cct8, Borcs6,
Tbcc, Pcna, Nbn, Mrps18c, Ezh2, Ilk, Ppp1r8, Ints11, Mtor, Rapgef1, Rbx1, Taf13, Atr, Terf1, Hinfp, Ube2m, Pitpnb, Ippk, Riok1, Afg2b, Mcl1, Hspa5, Mcrs1, Pofut2, Med21,
Vezt, Washc4, Mrpl22, Vegfa, Usp5, Dnaaf5, Tubgcp2, Map1b, Dido1, Rab10, Arc, Zfr, Clns1a, Kdm1a, Prmt1, Rad51b, Mcm4, Tal1, Nrf1, Zfp407, Atp6v1f, Ggn, Ric8a, Ugcg, Trpm7,
Polr1a, Hlcs, Thoc7, Gpn1, 2310011J03Rik, Lims1, Srsf3, Brca2, Dhx36, Rreb1, Actr8, Exosc2, Hsbp1, Ttyh1, Eif2s2, Wdr36, Mst1r, Gne, Thap11, Rbm19, Tada3, Ebna1bp2, Vps35l, Ercc3, Urb1,
Pomt2, Espl1, Metrn, Pcyt1a, Nr5a2, Ptpmt1, Trim33, Gata4, Pcsk5, Knl1, Itgb1, Elof1, Ercc2, Spint2, Smn1, Nle1, Serpinb5, Med12, Rnf111, Esco2, Rfx1, Ttc4, Tgfbrap1, Rbpj, Ndufa11,
Phb2, Ndrg3, Snai1, Ganab, Ap2m1, Psmd7, Gnl3, Cyp17a1, Pdcd2, Ak2, Dsp, Pax3, Macf1, Ugdh, Ctnnb1, Arhgef7, Nanog, G2e3, Taf10, Pten, Qki, Txnrd1, Tardbp, Egfr, Mob4,
Copb2, Suz12, Mcm10, Cdx2, Ylpm1, Gata6, Chchd4, Ube2i, Idh3a, Eny2, Bmp4, Nr4a3, Rps27, Pknox1, Smad2, Orc2, Supt6, Kit, Lamtor1, Ndufa9, Fdxr, Rad51c, Tti1, Rps19, Hyou1,
A1cf, Utp25, Faf1, Uqcr10, a, Pfas, Setd1a, Rgs14, Zfp335, Cenpo, Pax6, Mtpap, Ssrp1, Cops2, Prkra, Dicer1, Clp1, Cdan1, Pole, Odf2, Tpm1, Rad50, Arfgef2, Osbp, Dync1h1,
Gmppb, Nup205, Cyc1, Pprc1, Nup155, Nop53, Ddx18, Capn2, Pfn1, Endog, Nars1, Sdhd, Iws1, Snap23, Htt, Nup54, Bcs1l, Zfp622, Amd1, Ranbp2, Cenpu, Pla2g3, Trim28, Pou5f1, Rpsa,
Ltbp2, Gspt1, Becn1, Rack1, Naf1, Rptor, Ndc80, Exoc1, Atp2b1, Apex1, Cyfip1, Pcsk1, Polr1d, Cdc20, Smg1, Fgfr2, Met, Uros, Arpc3, Chmp4b, Atp2a2, Tasor, Ctps1, Psmg1, Pik3c2a,
Kat8, Pcid2, Dhps, Tsen54, Thoc3, Wtip, Efl1, Isy1, B3galnt1, Tomm20, Tjp2, Casp8ap2, Ddx10, Pkm, Acly, Ubr3, Bard1, Pik3c3, Fbn1, Aatf, Gmnn, Tomm70a, Mettl16, Eif5a, Lin9,
B3gnt5, Rev3l, Vps45, Ankmy2, Mtx2, Acvr1, Fbxo5, Rtf2, Pikfyve, Dab2, Mtap, Ctnna1, Taf1b

Exact source: MP:0014257
